GO term: autophagy
Organism: Aspergillus nidulans FGSC A4
Source: Gene Ontology annotations
Aspect: biological process
Evidence codes: IEA electronic annotation
The cellular catabolic process in which cells digest cellular materials, such as organelles and other macromolecular constituents, or non-self materials such as intracellular pathogens. Autophagy serves to provide essential nutrients under conditions of cellular stress; or can remodel intracellular structures during cell differentiation.
Identifier: GO:0006914
Parent terms: is a catabolic process; is a process utilizing autophagic mechanism
Child terms with annotated genes: autophagy of mitochondrion (27); macroautophagy (59); microautophagy (21); autophagy of peroxisome (9); protein targeting to vacuole involved in autophagy (1)

Genes annotated directly: involved in, IEA (14):
- ANIA_02280 (autophagy-related protein 101)
- ANIA_03061 (AAA family ATPase VPS4)
- ANIA_09448 (uncharacterized protein)
- ANIA_10213 (beclin 1)
- atg1 (serine/threonine protein kinase ATG1)
- atg13
- atg17
- atg2 (protein atg2)
- atg4
- atg5
- atg9
- rrd1
- snf4 (AMP-activated serine/threonine-protein kinase regulatory subunit SNF4)
- vac8 (protein anchor VAC8)

Further genes annotated to more specific terms (52):
ANIA_00405 ANIA_00576 ANIA_00861 ANIA_01133 ANIA_01334 ANIA_01545 ANIA_01973 ANIA_02273 ANIA_02278 ANIA_03424 ANIA_03451 ANIA_03807 ANIA_04045 ANIA_04281 ANIA_04406 ANIA_04709 ANIA_04779 ANIA_04832 ANIA_04876 ANIA_05463 ANIA_05579 ANIA_05912 ANIA_06073 ANIA_06890 ANIA_07602
ANIA_07704 ANIA_07724 ANIA_07771 ANIA_08488 ANIA_08874 ANIA_09063 ANIA_09086 ANIA_10190 ANIA_10407 ANIA_10728 ANIA_10849 atg11 atg12 atg15 atg16 atg18 atg3 atg7 atg8 cdc48 cdcA hsv2 hulA npc2 phb1
snf7 snx4
